# lanosterol synthase activity

Organism: Mus musculus
Source: Gene Ontology annotations
Aspect: molecular function
Evidence codes: IBA biological aspect of ancestor; IDA direct assay; IEA electronic annotation; IMP mutant phenotype; ISO sequence orthology; ISS sequence or structural similarity

Catalysis of the reaction: (S)-2,3-epoxysqualene = lanosterol. This is a cyclization reaction that forms the sterol nucleus.

Genes annotated directly (1):
- Lss (lanosterol synthase): enables, IDA PMID:21818119; IMP (part of zymosterol biosynthetic process) PMID:32101538; IMP (part of cholesterol biosynthetic process) PMID:32101538; IEA; 3 more

Identifier: GO:0000250
Synonyms: 2,3-epoxysqualene-lanosterol cyclase activity; OSC; oxidosqualene-lanosterol cyclase activity; oxidosqualene:lanosterol cyclase activity
Parent terms: is a oxidosqualene cyclase activity
